GO term: L-glutamine transmembrane transporter activity
Species: Xenopus tropicalis
Database: Gene Ontology annotations
Description: Enables the transfer of L-glutamine from one side of a membrane to the other. L-glutamine is 2-amino-4-carbamoylbutanoic acid.
Identifier: GO:0015186
Parent terms: is a neutral L-amino acid transmembrane transporter activity; is a L-amino acid transmembrane transporter activity
Aspect: molecular function
Evidence codes: IBA biological aspect of ancestor; ISS sequence or structural similarity

Genes annotated directly (1):
- slc38a2 (solute carrier family 38 member 2): enables, ISS; IBA

Genes annotated directly: enables, IBA (5):
- slc38a1 (solute carrier family 38 member 1)
- slc38a7 (solute carrier family 38 member 7)
- slc38a5 (solute carrier family 38 member 5)
- slc38a3 (solute carrier family 38 member 3)
- slc38a6 (solute carrier family 38 member 6)
